Organism: Homo sapiens
Source: miEAA, NPInter precursor

microRNAs (1):
hsa-mir-122

microRNA set: NONHSAG031062
